GO term: coronary vein morphogenesis
Species: Macaca mulatta
Database: Gene Ontology annotations
Description: The process in which the anatomical structures of veins of the heart are generated and organized.
Identifier: GO:0003169
Parent terms: is a venous blood vessel morphogenesis; is a coronary vasculature morphogenesis
Aspect: biological process
Evidence codes: IEA electronic annotation

Genes annotated directly (1):
- NOTCH1 (notch receptor 1): involved in, IEA
